PMC4384327-12859 2014 432 MOESM6 ESM.pdf-3-FOS FOS
Homo sapiens, Enrichr library Rummagene transcription factors

Study: PMC4384327
Set type: gene sets mined from supplementary tables of open-access papers
Resource: https://rummagene.com/

Genes (65):
- AHR (aryl hydrocarbon receptor)
- APLP2 (amyloid beta precursor like protein 2)
- BAG2 (BAG cochaperone 2)
- BARD1 (BRCA1 associated RING domain 1)
- BIRC8 (baculoviral IAP repeat containing 8)
- CASP6 (caspase 6)
- CBX3 (chromobox 3)
- CCNB2 (cyclin B2)
- CCT2 (chaperonin containing TCP1 subunit 2)
- CCT5 (chaperonin containing TCP1 subunit 5)
- CCT8 (chaperonin containing TCP1 subunit 8)
- CDC37 (cell division cycle 37, HSP90 cochaperone)
- CDCA8 (cell division cycle associated 8)
- CDKN1A (cyclin dependent kinase inhibitor 1A)
- CENPN (centromere protein N)
- CKS2 (CDC28 protein kinase regulatory subunit 2)
- CNOT7 (CCR4-NOT transcription complex subunit 7)
- COIL (coilin)
- DAXX (death domain associated protein)
- DIABLO (diablo IAP-binding mitochondrial protein)
- ECT2 (epithelial cell transforming 2)
- EIF4G2 (eukaryotic translation initiation factor 4 gamma 2)
- ERG28 (ergosterol biosynthesis 28 homolog)
- FAF1 (Fas associated factor 1)
- FKBP4 (FKBP prolyl isomerase 4)
- GTF2E2 (general transcription factor IIE subunit 2)
- HDAC1 (histone deacetylase 1)
- HSPH1 (heat shock protein family H (Hsp110) member 1)
- IKBKG (inhibitor of nuclear factor kappa B kinase regulatory subunit gamma)
- KIF11 (kinesin family member 11)
- KNL1 (kinetochore scaffold 1)
- LYN (LYN proto-oncogene, Src family tyrosine kinase)
- MAGI1 (membrane associated guanylate kinase, WW and PDZ domain containing 1)
- MAP1B (microtubule associated protein 1B)
- MEF2D (myocyte enhancer factor 2D)
- NASP (nuclear autoantigenic sperm protein)
- NFKB2 (nuclear factor kappa B subunit 2)
- NFKBIA (NFKB inhibitor alpha)
- NUP155 (nucleoporin 155)
- NUP62 (nucleoporin 62)
- NUP88 (nucleoporin 88)
- POLR2D (RNA polymerase II subunit D)
- POT1 (protection of telomeres 1)
- PPP2R1B (protein phosphatase 2 scaffold subunit Abeta)
- PPP5C (protein phosphatase 5 catalytic subunit)
- PRMT5 (protein arginine methyltransferase 5)
- PRPF8 (pre-mRNA processing factor 8)
- PSEN1 (presenilin 1)
- RDX (radixin)
- S100A11 (S100 calcium binding protein A11)
- SIAH1 (siah E3 ubiquitin protein ligase 1)
- SMC3 (structural maintenance of chromosomes 3)
- SNCA (synuclein alpha)
- SNRNP200 (small nuclear ribonucleoprotein U5 subunit 200)
- SNRPD3 (small nuclear ribonucleoprotein D3 polypeptide)
- SNRPF (small nuclear ribonucleoprotein polypeptide F)
- SOX9 (SRY-box transcription factor 9)
- STAM2 (signal transducing adaptor molecule 2)
- TCP1 (t-complex 1)
- TFDP2 (transcription factor Dp-2)
- TP53BP1 (tumor protein p53 binding protein 1)
- TRAF6 (TNF receptor associated factor 6)
- UBE2K (ubiquitin conjugating enzyme E2 K)
- USP1 (ubiquitin specific peptidase 1)
- XIAP (X-linked inhibitor of apoptosis)
